# hsa-miR-3650

Organism: Homo sapiens
Source: Harmonizome dataset TargetScan Predicted Conserved microRNA Targets
Set type: microRNA
Association: target gene-microRNA associations predicted using conserved miRNA seed sequences
Measurement: association by computational motif search

Genes (158):
ABCB5, GRIP2, GMNC, RPP14, KCNIP1, MYO1D, CREB3, KPNB1, IMPG1, ASB7, NPAS4, AFG2A, TSC1, BASP1, SRCIN1, CTSE, GOLGA1, FAT3, CUX2, NFIB, MCU, RHOC, MFAP3, FBRS, TENT5A,
GPR3, PLXNA4, C9orf152, SEMA3F, RLIM, NLGN1, SIN3A, CSMD2, OSBPL6, SNX19, ATG14, EPB41, AP3M1, LRP1B, PLAGL2, MEX3A, ADAMTSL3, INHBB, FBXL20, KCMF1, FRAS1, GALNT16, SF3B3, PAPPA, C11orf52,
MN1, WHAMM, GFRA2, FAM76B, IRX4, UTP14C, SLC39A9, ECM1, ZFYVE28, SNAP25, CFAP44, RAD23B, PFKFB3, RALGPS2, RTL5, WTAP, SMG1, AHDC1, PCF11, NOVA1, HOXC11, ARHGAP23, CUX1, TTBK1, ANKRD6,
VEGFA, CDH13, UBAP2L, RIC3, UBE2Z, ERCC6L2, DOP1B, SHB, GOLPH3L, ZNF618, PLXNA2, RBM4, ATXN10, STX1B, ATF7, RAB6B, AEBP2, GGCX, MPRIP, KIAA1217, SLC25A12, SLC31A1, MDGA1, CNTD1, SLC11A2,
CHRDL1, ATPAF1, PHF8, CREBBP, KMT5C, CSF1R, IGLON5, KIAA1549L, ELFN2, KPNA6, ARHGEF3, DIRAS1, NEUROD2, TKFC, NR1D2, FAM163A, SNX27, TLL1, SYNCRIP, SAP30BP, ZFAT, ERC1, H3-3B, SLC22A23, ENTPD7,
SPTB, ADAMTS5, RNASE13, SOX12, GABRB2, ZFHX2, TMEM151B, FAM169A, CAPN6, ARHGAP26, NFIX, ONECUT2, CBFA2T3, INO80D, LMAN1, SCRT2, CACNG2, SIK2, TENM1, POPDC1, ANKRD22, RNF222, KIAA1210, SYNPO2, EIF5,
HES2, AQP2, MBNL3, LCOR, NFIA, HIPK2, TNRC6C, TNRC6B

Link: http://www.targetscan.org/cgi-bin/targetscan/vert_70/targetscan.cgi?mirg=hsa-miR-3650
